Set: PMC1856251__F3
Species: Homo sapiens
Database: Harmonizome dataset PFOCR Pathway Figure Associations 2024
Description: Molecular characterisation of non-absorptive and absorptive enterocytes in human small intestine (Pathway Figure Optical Character Recognition, )
Study: PMC1856251
Link: https://pfocr.wikipathways.org/figures/PMC1856251__F3.html
Set type: pathway
Association: protein-pathway associations extracted from figures in published literature
Measurement: association by literature curation

Genes (40):
CCNB3, SKP2, CDC14B, CCNH, CDC14A, APC, CDC6, MDM2, MPEG1, CCND2, CCNB2, CDK6, CDC20, CDC7, ATR, EP300, ATM, TP53, PLK1, GSK3B, CCNA1, MAD2L2, CCNA2, BUB1, CDK2,
PTTG2, PCNA, CCNE2, CDC25C, CHEK2, CDAN1, CDC25A, MYT1, PTTG1, TGFB1, CDK4, UBE2F, RB1, BUB3, CCNB1
